# UGCUCGG

Organism: Mus musculus
Source: miEAA, miRBase Seed family mature

microRNAs (1):
mmu-miR-7686-3p
